Organism: Bos taurus
Source: Gene Ontology annotations
Aspect: biological process
Evidence codes: IBA biological aspect of ancestor; IEA electronic annotation; ISS sequence or structural similarity

Genes annotated directly (8):
- DGAT1 (diacylglycerol O-acyltransferase 1): involved in, IEA; IBA; ISS
- DGAT2 (diacylglycerol O-acyltransferase 2): involved in, ISS; IBA; IEA
- GPAM (glycerol-3-phosphate acyltransferase, mitochondrial): involved in, IBA; IEA
- GPAT2 (glycerol-3-phosphate acyltransferase 2, mitochondrial): involved in, IBA
- LOC618076 (2-acylglycerol O-acyltransferase 3): involved in, IBA; IEA
- LPIN3 (lipin 3): involved in, IBA
- MOGAT1 (monoacylglycerol O-acyltransferase 1): involved in, IBA; IEA
- TMEM68 (transmembrane protein 68): involved in, ISS

Genes annotated directly: involved in, IEA (7):
AGPAT2, GK, GPAT3, LOC100297709, LPGAT1, LPIN1, PNPLA3

GO term: triglyceride biosynthetic process
The chemical reactions and pathways resulting in the formation of a triglyceride, any triester of glycerol.
Identifier: GO:0019432
Synonyms: triacylglycerol biosynthesis; triacylglycerol biosynthetic process; triglyceride anabolism; triglyceride biosynthesis; triglyceride formation; triglyceride synthesis
Parent terms: is a triglyceride metabolic process; is a acylglycerol biosynthetic process
